Organism: Drosophila melanogaster
Source: FlyEnrichr library GO Biological Process GeneRIF Predicted zscore
Set type: genes predicted for the term from their co-expression with genes already linked to it

Genes (75):
- Actbeta (Activin-beta)
- alpha-Spec (alpha Spectrin)
- Apc (APC-like)
- Arr2 (Arrestin 2)
- bchs (blue cheese)
- bdl (borderless)
- C3G (C3G guanyl-nucleotide exchange factor)
- Cadps (Calcium-dependent secretion activator)
- CarT (Carcinine transporter)
- CASK (CASK)
- CDase (Ceramidase)
- Cds (CDP-diacylglycerol synthase)
- chp (chaoptin)
- cindr (CIN85 and CD2AP related)
- cora (coracle)
- Cow (Carrier of Wingless)
- crc (cryptocephal)
- CrebB (Cyclic-AMP response element binding protein B)
- Culd (CUB and LDLa domain)
- Dark (Death-associated APAF1-related killer)
- egr (eiger)
- Ets21C (Ets at 21C)
- eys (eyes shut)
- Fbxl4 (F box and leucine-rich-repeat gene 4)
- flw (flapwing)
- futsch (futsch)
- Galphaq (G protein alpha subunit q)
- Hipk (Homeodomain interacting protein kinase)
- hiw (highwire)
- Ide (Insulin degrading metalloproteinase)
- Jra (Jun-related antigen)
- Klp64D (Kinesin-like protein at 64D)
- kst (karst)
- l(2)gd1 (lethal (2) giant discs 1)
- loco (locomotion defects)
- ninaB (neither inactivation nor afterpotential B)
- ninaC (neither inactivation nor afterpotential C)
- ninaE (neither inactivation nor afterpotential E)
- norpA (no receptor potential A)
- Nrx-1 (Neurexin 1)
- nSyb (neuronal Synaptobrevin)
- nwk (nervous wreck)
- Opa1 (Optic atrophy 1)
- Patronin (patronin)
- Pdh (Photoreceptor dehydrogenase)
- PGRP-LA (Peptidoglycan recognition protein LA)
- pigs (pickled eggs)
- Pph13 (PvuII-PstI homology 13)
- puc (puckered)
- raw (raw)
- Rh5 (Rhodopsin 5)
- robo1 (roundabout 1)
- Rop (Ras opposite)
- rut (rutabaga)
- Sara (Smad anchor for receptor activation)
- scaf (scarface)
- scf (supercoiling factor)
- Sec6 (Secretory 6)
- Shal (Shaker cognate l)
- shi (shibire)
- Sik2 (Salt-inducible kinase 2)
- stops (slow termination of phototransduction)
- Strica (Ser/Thr-rich caspase)
- Swip-1 (Swiprosin-1)
- Syn (Synapsin)
- Synj (Synaptojanin)
- Syt1 (Synaptotagmin 1)
- t (tan)
- Tbce (Tubulin-binding cofactor E)
- Tep4 (Thioester-containing protein 4)
- trio (trio)
- trp (transient receptor potential)
- trpl (transient receptor potential-like)
- unc-104 (uncoordinated-104)
- Vha100-1 (Vacuolar H[+] ATPase 100kD subunit 1)

Set: hydrogen sulfide metabolic process (GO:0070813)
